positive regulation of systemic arterial blood pressure
Mus musculus, Gene Ontology annotations

The process that increases the force with which blood travels through the systemic arterial circulatory system.

Identifier: GO:0003084
Parent terms: is a positive regulation of blood pressure; part of regulation of systemic arterial blood pressure
Child terms with annotated genes: baroreceptor response to decreased systemic arterial blood pressure (2); angiotensin-mediated vasoconstriction involved in regulation of systemic arterial blood pressure (4); vasoconstriction of artery involved in ischemic response to lowering of systemic arterial blood pressure (1); regulation of blood volume by renal aldosterone (3); negative regulation of renal output by angiotensin (1)
Aspect: biological process
Evidence codes: IBA biological aspect of ancestor; IEA electronic annotation; IMP mutant phenotype; ISO sequence orthology; ISS sequence or structural similarity

Genes annotated directly (5):
- Spx (spexin hormone): involved in, ISS; ISO
- Wnk1 (WNK lysine deficient protein kinase 1): acts upstream of or within, IMP PMID:14610273
- Avp (arginine vasopressin): involved in, IBA; ISO; IEA
- Ace (angiotensin I converting enzyme): acts upstream of or within, IMP PMID:17135368; IMP PMID:9231832 | involved in, IBA; ISO; IEA
- Ace3 (angiotensin I converting enzyme 3): involved in, IBA

Genes annotated directly: involved in, ISO (4):
Adrb1, Eng, Camk2n1, Adra1a

Genes annotated directly: involved in, ISO; IEA (7):
Adora1, Avpr1a, Avpr2, Nmu, Nr2f2, Ptpn1, Rarres2

Further genes annotated to more specific terms (11):
- Adra1b (adrenergic receptor, alpha 1b)
- Agt (angiotensinogen)
- Chrna7 (cholinergic receptor, nicotinic, alpha polypeptide 7)
- Cyba (cytochrome b-245, alpha polypeptide)
- Cyp11b2 (cytochrome P450, family 11, subfamily b, polypeptide 2)
- Cyp2j5 (cytochrome P450, family 2, subfamily j, polypeptide 5)
- G6pdx (glucose-6-phosphate dehydrogenase X-linked)
- Hsd11b2 (hydroxysteroid 11-beta dehydrogenase 2)
- Manf (mesencephalic astrocyte-derived neurotrophic factor)
- Nr3c2 (nuclear receptor subfamily 3, group C, member 2)
- Rhoa (ras homolog family member A)
